dolichol-linked oligosaccharide biosynthetic process
Macaca mulatta, Gene Ontology annotations

The chemical reactions and pathways resulting in the formation of dolichol-linked oligosaccharide, usually by a stepwise addition of glycosyl chains to endoplasmic reticulum membrane-bound dolichol-P.

Identifier: GO:0006488
Synonyms: dolichol-linked oligosaccharide anabolism; dolichol-linked oligosaccharide biosynthesis; dolichol-linked oligosaccharide formation; dolichol-linked oligosaccharide synthesis; N-linked glycan precursor biosynthesis; N-linked glycan precursor biosynthetic process
Parent terms: is a carbohydrate derivative biosynthetic process; part of protein N-linked glycosylation
Child terms with annotated genes: dolichyl diphosphate biosynthetic process (2)
Aspect: biological process
Evidence codes: IBA biological aspect of ancestor; IEA electronic annotation

Genes annotated directly (4):
- ALG5 (ALG5 dolichyl-phosphate beta-glucosyltransferase): involved in, IEA; IBA
- SRD5A3 (steroid 5 alpha-reductase 3): involved in, IEA; IBA
- DPM1 (dolichyl-phosphate mannosyltransferase subunit 1, catalytic): involved in, IBA
- DPM2 (dolichyl-phosphate mannosyltransferase subunit 2, regulatory): involved in, IBA

Genes annotated directly: involved in, IEA (8):
ALG1, ALG10, ALG14, ALG3, CNN3, DPAGT1, MPDU1, RFT1

Genes annotated directly: involved in, IBA; IEA (5):
- ALG11 (ALG11 alpha-1,2-mannosyltransferase)
- ALG13 (ALG13 UDP-N-acetylglucosaminyltransferase subunit)
- ALG2 (ALG2 alpha-1,3/1,6-mannosyltransferase)
- ALG6 (ALG6 alpha-1,3-glucosyltransferase)
- ALG8 (ALG8 alpha-1,3-glucosyltransferase)

Further genes annotated to more specific terms (2):
- DHDDS (dehydrodolichyl diphosphate synthase subunit)
- NUS1 (NUS1 dehydrodolichyl diphosphate synthase subunit)
